Organism: Homo sapiens
Source: Gene Ontology annotations
Aspect: molecular function
Evidence codes: IEA electronic annotation

Genes annotated directly (1):
- BKGD: enables, IEA

GO term: dehydro-L-gulonate decarboxylase activity
Catalysis of the reaction: 3-dehydro-L-gulonate + H+ = L-xylulose + CO2.
Identifier: GO:0047842
Parent terms: is a carboxy-lyase activity
